Organism: Homo sapiens
Source: DisGeNET, all sources
Class: Neoplastic Process

Score below 0.1, mostly text-mined (14):
CXCL8 MYC CDK4 DNMT1 EGFR HRAS IL6 KRAS PLAU MAP2K7 NKX2-1 TP53 TTF1 CD274

Disease: Giant cell carcinoma of lung
UMLS: C0345960
